Organism: Homo sapiens
Source: TISSUES (Jensen lab), knowledge channel; confidence from 1 to 5
Aspect: BrendaTissueOBO

Genes annotated directly: confidence 4, UniProtKB-RC (1899):
A2ML1 A4GALT A8MZD0_HUMAN AAAS AAGAB AASDHPPT ABCE1 ABCF2 ABCF3 ABHD17A ABHD17B ABHD4 ABI3BP ABITRAM ABL2 ABLIM1 ACAD11 ACAD8 ACAD9 ACIN1 ACLY ACO1 ACO2 ACOT13 ACOT2
ACOX3 ACP6 ACTA2 ACTG1 ACTG2 ACTN4 ACTR5 ADAM33 ADAMTS6 ADAMTSL5 ADAT1 ADCY4 ADD3 ADGRF5 ADGRG6 ADIPOR2 ADNP AEBP2 AFAP1L1 AFG2B AGGF1 AGK AGTR2 AHCYL2 AHDC1
AHNAK2 AK2 AKAP19 AKR1A1 AKR7A2 AKR7A3 ALDH16A1 ALDH18A1 ALDH1A2 ALDH1L2 ALDH3A1 ALDH7A1 ALDOA ALDOC ALG13 ALG9 ALKBH8 ALPG ALPK1 ALPP ALS2CL ANAPC2 ANAPC5 ANGPT4 ANK3
ANKIB1 ANKLE2 ANKRD13D ANKRD17 ANKRD9 ANKS6 ANO1 ANP32E ANTKMT ANXA1 ANXA3 ANXA4 ANXA6 ANXA8L1 AP1AR AP1G1 AP1M1 AP1S2 AP2A1 AP2S1 AP3B1 AP4E1 APBB1 APOBEC3B APOBEC3D
APOBEC3F APOBEC3G APRT APTX AQP1 AQR ARF1 ARF6 ARFIP1 ARFIP2 ARHGAP11A ARHGAP12 ARHGAP17 ARHGAP21 ARHGAP30 ARHGAP5 ARHGDIA ARHGEF1 ARHGEF10 ARHGEF3 ARHGEF9 ARID5B ARL17A ARL17B ARL6IP4
ARMC6 ARMCX1 ARMCX6 ARNT ARPC1A ARRB1 ARRDC3 ARV1 ASB13 ASB2 ASB8 ASB9 ASF1B ASL ASTN2 ATAD2 ATAD5 ATF2 ATG10 ATG101 ATG13 ATG2A ATG4D ATG5 ATL1
ATMIN ATOX1 ATP1A1 ATP2C2 ATP5F1A ATP5IF1 ATP5PD ATP6V1E2 ATP8B1 ATP8B2 ATRAID ATXN10 AURKA AVIL AVPI1 B4GALT2 BAG1 BAG2 BANF1 BARX1 BAZ1A BBS4 BBS9 BCAS3 BCAT1
BCDIN3D BCL2L12 BCLAF1 BCO2 BCOR BECN1 BEX2 BIRC2 BLOC1S4 BMERB1 BMPR1B BNIP3L BOD1L1 BPIFB1 BRIX1 BRS3 BRWD1 BTBD6 C14orf119 C18orf54 C19orf33 C1D C1orf159 C1QL4 C1QTNF5
C2CD2 C2orf15 C6orf62 CA11 CACNB3 CACTIN CALHM3 CALML4 CAMSAP2 CAND1 CAPN10 CAPN3 CAPNS1 CAPRIN2 CAPZA1 CARD14 CARD19 CARS1 CASZ1 CAT CBR4 CBX2 CBX6 CC2D1B CC2D2A
CCDC180 CCDC25 CCDC6 CCDC8 CCDC80 CCDC9 CCDC90B CCDC9B CCN4 CCND2 CCNK CCNYL1 CCT5 CD151 CD200R1 CD209 CD2AP CD33 CD55 CD99 CDC14B CDC23 CDC27 CDC42 CDC42EP3
CDK20 CDK7 CDK9 CDKN1B CDKN2C CDYL CENPA CENPB CENPM CENPN CENPQ CENPT CEP112 CEP295 CES4A CFAP70 CFL1 CHAC2 CHAF1B CHCHD3 CHD8 CHMP2B CHMP3 CHMP4A CHMP6
CHORDC1 CHP1 CHPT1 CHRAC1 CHRDL1 CHST14 CHTOP CIAO2B CIB1 CIP2A CIRBP CIRSR CISD2 CKAP5 CLCN2 CLCNKB CLIP3 CLK3 CLN8 CLPB CLPTM1 CLSTN2 CLUH CNBP CNDP2
CNIH4 CNN2 CNOT1 CNPPD1 CNPY3 COA1 COA3 COASY COBL COG4 COL1A2 COL6A2 COL6A3 COLEC11 COLGALT1 COMMD4 COMMD5 COPA COPE COQ8A COQ9 COTL1 COX20 COX6A1 COX7A1
CPOX CPSF3 CPSF7 CPT2 CPXM2 CREB3L4 CREBRF CREM CRIP1 CRYM CSDE1 CSF1 CSF2RA CSH1 CSH2 CSK CSNK2A1 CSRP1 CTR9 CUL1 CUL3 CWC27 CXADR CXCL12 CXXC1
CYB5A CYLD CYP1A1 CYP4F12 CYP4V2 CYSLTR1 D2HGDH DAAM1 DACH1 DAP DBNL DCAF10 DCAF4 DCAF7 DCK DCLRE1A DCP1B DCP2 DCTD DCTN2 DCTPP1 DCUN1D4 DDIT4 DDO DDR2
DDRGK1 DDX1 DDX11 DDX21 DDX24 DDX3X DDX42 DDX49 DDX56 DDX60 DEK DELE1 DENND3 DENND4A DENND5A DENND6A DENR DEPDC1 DEPP1 DEPTOR DGAT2 DGKA DGKH DGKQ DGLUCY
DHDH DHRS11 DHRS3 DHTKD1 DHX30 DHX9 DIABLO DIS3L2 DIXDC1 DKC1 DKFZP666M039.1-201 DKFZP686D09174.1-001 DLX4 DMAC2L DMKN DNAJB6 DNAJC13 DNAJC2 DNAJC21 DNAJC24 DNAJC8 DNALI1 DNASE1L1 DNM2 DNMBP
DNPH1 DOCK5 DOCK9 DPEP2 DPF2 DPH6 DPP4 DPY19L4 DPYD DR1 DRC3 DROSHA DUS3L DUSP19 DUSP3 DUSP4 DVL3 DYM DYNC1I2 DYNC1LI2 DZIP3 E4F1 EAF1 EAPP EBP
ECD ECI2 ECSCR EDRF1 EEF1AKMT3 EEF1G EFHD2 EGFL7 EGLN2 EGR2 EHBP1 EHHADH EIF2AK4 EIF3B EIF3D EIF3J EIF3K EIF3L EIF3M EIF4B EIF4E2 EIF5 EIF5A ELAPOR1 ELAVL1
ELK1 ELMO2 ELOVL5 ELP2 ELP3 EMCN EMILIN1 EML1 EML3 EML4 ENDOG ENO1 ENOPH1 ENPP3 ENTPD1 ENY2 EPDR1 EPHB3 EPHX1 ERBIN ERCC1 ERCC6L ERCC8 ERGIC2 ERMAP
ERP44 ESR2 ESRRA ESYT1 ETAA1 ETFBKMT ETFDH ETNK2 ETS1 ETV3 EVL EXD2 EXOSC3 EXOSC8 EZH1 FAAP24 FADS2 FAM111A FAM169A FAM174C FAM193B FAM32A FAM50B FAM76A FAM89B
FANCA FANCG FARSA FASTKD4 FBLN2 FBXL5 FBXO3 FBXO30 FBXO38 FBXW2 FBXW5 FCN1 FCSK FDFT1 FGD5 FGFR1 FGFR1OP2 FH FICD FIP1L1 FKBP10 FKBP3 FKBP4 FLYWCH2 FN1
FNBP1 FNBP4 FNDC11 FNDC3A FNDC4 FNIP2 FOXA3 FOXI2 FOXRED1 FPGT FRMD6 FRS2 FSBP FTO FUBP3 FUNDC2 FXR1 FXYD6 FXYD7 FZD6 GABPB1 GABPB2 GADD45A GADD45B GAL
GALE GALNT10 GALR3 GANAB GAS2L3 GAS6 GATA3 GATAD1 GBP1 GCC1 GEMIN5 GEMIN7 GET3 GIGYF2 GIMAP2 GIMAP6 GJC1 GLA GLCCI1 GLO1 GM2A GNAI2 GNAO1 GNB1 GNB2
GNB4 GNB5 GNG12 GNG7 GNPDA2 GORASP2 GPATCH2 GPATCH4 GPBP1L1 GPER1 GPN2 GPR160 GPS2 GRK6 GRN GRPEL1 GRTP1 GSDMC GSTA4 GSTCD GSTK1 GSTM3 GSTO1 GTF2IRD2 GTF3C1
GTPBP10 GTPBP4 GYS1 H1-2 H2AZ1 H2BC12 H2BC13 H2BC5 H3BPM9_HUMAN H3C1 H3C10 H3C11 H3C12 H3C2 H3C3 H3C4 H3C6 H3C7 H3C8 H7BYR5_HUMAN HAGH HARS1 HAUS6 HBP1 HBS1L
HCST HDAC11 HDAC7 HDAC8 HDDC3 HEATR6 HEBP1 HECTD4 HECW2 HELQ HERC6 HEXD HEXIM2 HFM1 HGSNAT HHEX HINT1 HMCES HMG20A HMG20B HMGA1 HMGB1 HMGN5 HNRNPA1 HNRNPAB
HNRNPF HNRNPH3 HNRNPUL1 HOMER3 HOOK3 HOXA3 HOXB4 HOXC10 HOXC11 HOXD4 HS1BP3 HSD3B7 HSDL2 HSF2BP HSPB1 HSPB8 HSPD1 HSPE1 HTR2B HYKK HYLS1 I3L0E3_HUMAN ICE1 ID4 IDH1
IDH3B IDO2 IER3 IFI16 IFI27 IFI27L2 IFI44L IFIH1 IFITM1 IFITM3 IFNAR2 IFRD1 IFRD2 IFT20 IFT43 IFT46 IFT57 IGFBP1 IGFBP2 IGFBP4 IGFBP7 IGSF11 IL17RA IL17RB IL17RC
IL18BP IL36RN ILF3 ILK ILKAP ILRUN IMMT IMP3 INF2 ING3 INIP INO80B INO80E INTS1 INTS3 INTS4 INTS7 INTS8 IP6K2 IPCEF1 IPO11 IPO13 IPO7 IQCE IRAG1
IRF2BP1 ISCA1 ISM2 IST1 ISYNA1 ITGA11 ITGA7 ITGB1 ITM2B ITM2C ITPR1 J3QL51_HUMAN JADE1 JADE2 JAGN1 JAM3 JCAD JMJD1C JMJD6 JMJD8 JOSD2 JTB JUN KANK2 KANSL3
KAT5 KAT8 KAZN KCMF1 KCNH6 KCNJ14 KCNMA1 KCNMB1 KCNMB3 KCNN2 KCNN4 KCNS2 KCTD9 KDELR2 KDELR3 KDM1B KDM2A KDM5C KEAP1 KIAA0753 KIAA1586 KIF14 KIF20A KIF23 KIF2C
KIF3C KIFBP KLC1 KLF4 KLF8 KLHL27 KLHL42 KLHL5 KLK10 KLK13 KMT5B KMT5C KPNA6 KRABD5 KRCC1 KREMEN2 KRIT1 KRT17 KRT18 KRTAP2-4 KRTAP3-2 KYNU L3MBTL1 LACTB2 LAMTOR5
LAPTM4B LARP1 LARP1B LARP4 LDB3 LDLRAP1 LEFTY2 LETMD1 LIMA1 LIMK2 LIN54 LIN7C LMAN2L LMBR1L LMBRD2 LONP2 LPAR6 LPCAT3 LPIN1 LRFN1 LRIG1 LRRC41 LRRC45 LRRC47 LRRC57
LRRC59 LRRC8C LRRN4CL LRRTM3 LSM6 LTAP1 LTBP3 LUC7L2 LY6K LY96 LYAR LZIC LZTS2 MACROH2A2 MAF1 MAFF MAK16 MAMDC2 MAMSTR MAN2C1 MAP1LC3A MAP3K7 MAP4K2 MAP7D1 MAP7D3
MAPKAPK5 MARCHF5 MARK3 MAX MBD3 MBOAT1 MCCC2 MCM2 MCM3 MCM4 MCM5 MCM6 MCM7 MCMBP MCOLN2 MCRS1 MCUB MDK MEAF6 MED18 MED20 MED26 MEF2A MEIS1 MELTF
MEN1 METTL16 MFAP2 MFAP4 MFSD11 MGA MGAT4B MGLL MGP MICAL1 MICAL2 MICALL2 MICOS10 MIDEAS MIER3 MIF MIGA1 MINDY3 MIPEP MIS18BP1 MISO1 MITF MKLN1 MKNK2 MLST8
MMP23B MMS19 MMS22L MMUT MOCS2 MOCS3 MON1A MPP1 MPV17L MR1 MRGBP MRGPRF MRPL15 MRPL20 MRPL23 MRPL3 MRPL30 MRPL43 MRPL44 MRPS11 MRPS17 MRPS21 MRPS28 MRPS6 MSANTD4
MSH2 MSH6 MSL1 MSL2 MSL3 MSRA MSRB3 MSTO1 MTA2 MTA3 MTARC2 MTCH2 MTERF1 MTFP1 MTFR1L MTHFD1L MTHFD2 MTIF3 MTMR2 MTO1 MTREX MTUS1 MUC16 MVB12A MX1
MYADM MYBPH MYC MYL9 MYO18A MYRIP MZF1 N4BP1 NAA25 NAA38 NABP1 NACA NACA2 NBAS NBPF10 NBPF20 NCAPG2 NCBP2 NCDN NCK1 NCK2 NCKAP1 NCR3LG1 NDP NDUFA11
NDUFB4 NDUFS8 NDUFV3 NECTIN3 NEDD4L NEK1 NEK11 NEK2 NELFB NEMF NENF NFASC NFATC2IP NFE2L2 NFIB NFIC NFKB1 NFKBIB NGLY1 NIBAN2 NIPAL3 NIPBL NKAP NKD2 NLK
NLRC4 NLRP1 NME4 NMRAL1 NOA1 NOC3L NOL11 NONO NOP14 NOP58 NPAS4 NPDC1 NPHP3 NPNT NR1H2 NR2F1 NR2F6 NR3C1 NRGN NRIP3 NRN1 NRSN2 NSMAF NSMCE2 NTAQ1
NTRK1 NUDT11 NUDT13 NUDT16 NUDT18 NUDT22 NUDT3 NUFIP2 NUP107 NUP188 NUP37 NUS1 NUSAP1 NXN NXT1 NXT2 OAS1 OAS2 OAT OCIAD2 OCRL OGA OGN OGT OIP5
OLFML2B OPTN OR51E1 ORAI1 ORAI3 ORC3 ORC5 ORC6 ORMDL1 OSBPL3 OSBPL5 OSBPL8 OSGEPL1 OXTR P14 P3H3 P4HTM PACS1 PACSIN3 PAEP PAFAH1B1 PAFAH1B3 PAIP1 PALB2 PAN3
PAPSS1 PAQR7 PARK7 PARP10 PARS2 PATL1 PAX8 PAXIP1 PCDHB5 PCGF1 PCGF2 PCGF6 PCM1 PCSK1N PCTP PDAP1 PDCD11 PDE1A PDGFC PDK4 PDLIM7 PDPK1 PDPR PDXDC1 PELI3
PELO PEPD PERM1 PEX26 PEX3 PGAM1 PGAM5 PGK1 PGLS PGM1 PGR PGS1 PHACTR2 PHF1 PHF20L1 PHF21A PHF8 PHKB PHLDA1 PHRF1 PI4KA PIBF1 PIDD1 PIGG PIH1D1
PIK3C3 PIM2 PINX1 PITX2 PJA1 PKHD1L1 PLA2G12A PLA2G4C PLAA PLCB3 PLCXD3 PLD2 PLEK2 PLEKHA4 PLEKHH2 PLEKHH3 PLEKHM1 PLEKHM2 PLP1 PLSCR1 PLXND1 PMAIP1 PMVK PNPLA4 PNPT1
PNRC2 PODN POGLUT3 POLA2 POLG2 POLI POLR1A POLR1D POLR1E POLR2I POLR2M POLR3A POLR3K POM121 POM121C POMT1 POT1 POU5F2 PPA1 PPCS PPIC PPIP5K1 PPIP5K2 PPP1CB PPP1R16A
PPP1R7 PPP2CA PPP2R2D PPP4R2 PPP4R4 PPP5C PPRC1 PRDM10 PREB PRELID1 PRELID3B PRICKLE2 PRIMPOL PRKAR1A PRKAR1B PRKD2 PRKG1 PRKRIP1 PRMT1 PRMT7 PRMT9 PROS1 PROX2 PRPF19 PRPF38A
PRPF39 PRPS2 PRPSAP2 PRR5L PRR7 PRRC1 PRRX2 PRSS23 PSENEN PSIP1 PSMA2 PSMB6 PSMB7 PSMC3IP PSMD1 PTCD2 PTER PTGER3 PTGFR PTGR1 PTMA PTPMT1 PTRH2 PUM3 PUS10
PWWP2B PYCR2 PYGL PYROXD2 QRICH1 QRSL1 R3HDM1 RAB10 RAB22A RAB23 RAB24 RAB30 RAB34 RAB35 RAB4A RAB5A RAB5B RABGAP1 RABL2A RABL2B RACK1 RAD23B RAD51D RAE1 RAN
RANBP3 RANBP6 RANGRF RAP1B RAP1GAP2 RARS2 RASD2 RASGRP3 RAVER1 RAVER2 RB1 RB1CC1 RBAK RBBP4 RBFOX2 RBM17 RBM19 RBM22 RBM25 RBM27 RBMX RC3H2 RCBTB1 RCC1L RCC2
RECQL5 REEP3 REEP4 REPS1 REST RFC1 RFX5 RGMA RGS10 RGS4 RGS5 RGS7BP RHBDF2 RHNO1 RHOD RHOT1 RHPN2 RIC8A RIDA RILP RIMKLB RIN2 RIPK1 RIPOR1 RLBP1
RLIG1 RMDN3 RMI1 RNF111 RNF113A RNF115 RNF123 RNF138 RNF149 RNF169 RNF187 RNF213 RNF216 RNF223 RNF40 RNF44 RNF7 ROBO1 RP2 RPA1 RPL10A RPL15 RPL17 RPL22 RPL23
RPL28 RPL3 RPL39L RPL41 RPL7A RPL9 RPLP0 RPN1 RPRM RPS13 RPS27 RPS3A RPS8 RRAS RRAS2 RRBP1 RRN3 RRP7A RRS1 RSPO1 RTEL1 RTF1 RTL10 RTTN RUSC1
RUSF1 RYR1 RYR2 RYR3 S100A16 S100A4 SACK1D SACS SAMD4B SAMD9L SARAF SART3 SBF2 SBSN SCAF4 SCAMP3 SCAND3 SCML2 SCO1 SCPEP1 SDAD1 SDC4 SDCBP2 SDF2L1 SDHB
SEC13 SEC23B SEC23IP SEC31A SELENOW SELPLG SENP3 SEPSECS SEPTIN10 SEPTIN7 SEPTIN8 SERINC2 SERP1 SERPINB1 SERPING1 SERTAD1 SERTAD3 SETDB1 SETMAR SETX SF3A1 SFI1 SFN SFRP4 SFXN1
SGK1 SGO1 SGO2 SGTA SH2D3C SH2D4A SH3BP1 SH3BP2 SH3BP5 SH3GL1 SH3KBP1 SH3YL1 SHARPIN SHKBP1 SHMT2 SHTN1 SIK3 SIPA1 SIRAL1 SKA1 SKA3 SKIC8 SKP1 SLBP SLC12A6
SLC18A2 SLC25A10 SLC25A11 SLC25A13 SLC25A17 SLC25A3 SLC25A37 SLC25A39 SLC25A6 SLC29A3 SLC30A5 SLC30A6 SLC30A9 SLC35A4 SLC35D1 SLC35E2B SLC39A2 SLC39A8 SLC40A1 SLC4A7 SLCO2B1 SLFN13 SLK SLMAP SLPI
SMAD1 SMAD5 SMAD6 SMARCD2 SMARCD3 SMC5 SMIM12 SMIM15 SMIM2 SMTN SMU1 SMUG1 SNAI2 SNAP23 SNAP47 SNCA SNRPB2 SNRPE SNRPN SNUPN SNW1 SNX27 SNX7 SOD2 SORBS3
SOX13 SP3 SP4 SPACA9 SPAG7 SPARCL1 SPATA20 SPATA24 SPATS2 SPCS1 SPDL1 SPEG SPIN1 SPIN4 SPOP SPRING1 SPTAN1 SPX SQSTM1 SREBF1 SREK1IP1 SRGAP1 SRP14 SRSF10 SRSF11
SRSF7 SRXN1 SSBP1 SSBP2 SSH3 SSNA1 SSRP1 ST7L STAC2 STARD10 STARD13 STARD7 STARD8 STARD9 STAT5A STAT6 STIL STK11 STK25 STK3 STK33 STK38L STRA6 STRBP STRIP1
STX5 SUB1 SUCLG2 SUGT1 SUPT6H SUPT7L SUZ12 SYAP1 SYDE1 SYPL2 SYTL4 TADA2B TAF1D TAF2 TAF3 TAGLN TAGLN2 TARS1 TASP1 TATDN3 TBC1D10B TBC1D22A TBC1D22B TBC1D9B TBCB
TBCCD1 TBCD TBL3 TBP TBPL1 TCEA1 TCF12 TCF7L2 TCTN2 TCTN3 TEAD4 TECR TEN1 TENM4 TEPSIN TET1 TFG TGFB1I1 TGOLN2 THAP11 THAP2 THAP3 THAP6 THAP8 THBS1
THOC1 THSD4 TIA1 TICRR TIMM17B TIMP1 TINF2 TIPIN TJAP1 TJP1 TK1 TKFC TLR4 TMED4 TMED7 TMEM106C TMEM126A TMEM128 TMEM131L TMEM158 TMEM165 TMEM167B TMEM170A TMEM174 TMEM18
TMEM184B TMEM186 TMEM196 TMEM203 TMEM208 TMEM234 TMEM258 TMEM26 TMEM260 TMEM42 TMEM43 TMEM44 TMEM69 TMEM70 TMEM9B TMLHE TMOD1 TMPRSS11B TMSB10 TMT1A TMTC3 TMUB2 TNFRSF10B TNFRSF12A TNFRSF1A
TNFSF12 TNFSF13 TNK2 TNNT2 TNS2 TOB1 TOB2 TOE1 TOM1 TOM1L2 TOMM20 TOMM22 TOMM40 TOMM70 TOR1AIP1 TOR3A TP53BP1 TP53BP2 TP73 TPGS2 TPM1 TPM3 TRA2A TRAF2 TRAF3IP2
TRAF7 TRAPPC1 TRAPPC11 TRAPPC12 TRAPPC6B TRAPPC9 TRDMT1 TRIAP1 TRIB3 TRIM28 TRIM3 TRIM41 TRIM48 TRIM9 TRIP6 TRIT1 TRMT1 TRMT13 TRMT6 TRPC4AP TSC22D4 TSEN54 TSFM TSHZ2 TSKU
TSPAN3 TST TTC7A TTF1 TTI1 TTL TTLL3 TTLL5 TTYH2 TUBB4A TUBB4B TUBB6 TUFT1 TUT7 TWSG1 TXLNA TXN TXNIP TXNL4B TYW1 TYW3 UBE2K UBE2N UBE2Q1 UBE2Q2
UBE2V2 UBL5 UBN2 UBXN6 UCHL5 UCN2 UGP2 UIMC1 UNC119B UNC45A UNC93B1 UNG UPF1 UPK3B UQCRC2 URGCP USB1 USO1 USP1 USP13 USP18 USP22 USP31 USP32 USP34
USP36 USP39 USP46 USP48 USP54 UTP14A UTP25 VAMP1 VAMP7 VARS2 VAT1 VAX2 VCL VCP VCPIP1 VDAC2 VIM VIRMA VMAC VPS29 VPS35L VPS50 VPS51 VWA5A WASHC4
WDHD1 WDR1 WDR26 WDR4 WDR5 WDR59 WFDC1 WLS WSB2 WWC3 WWTR1 XAF1 XIAP XRCC5 YIPF5 YWHAQ YWHAZ YY1AP1 ZBED1 ZBED2 ZBED5 ZBTB20 ZBTB26 ZBTB35 ZBTB4
ZBTB45 ZBTB48 ZBTB7B ZBTB8A ZC2HC1C ZC3H18 ZC3H4 ZC3HAV1 ZCCHC17 ZCWPW1 ZDHHC1 ZDHHC12 ZDHHC4 ZDHHC5 ZFAND6 ZFP1 ZFP36 ZFR ZFYVE16 ZFYVE26 ZGPAT ZKSCAN2 ZMIZ2 ZNF174 ZNF175
ZNF211 ZNF224 ZNF26 ZNF273 ZNF28 ZNF280B ZNF280D ZNF292 ZNF30 ZNF322 ZNF326 ZNF343 ZNF346 ZNF365 ZNF385A ZNF395 ZNF397 ZNF398 ZNF408 ZNF41 ZNF416 ZNF419 ZNF428 ZNF43 ZNF431
ZNF433 ZNF440 ZNF444 ZNF493 ZNF503 ZNF507 ZNF511 ZNF512 ZNF57 ZNF573 ZNF585A ZNF585B ZNF600 ZNF605 ZNF606 ZNF614 ZNF615 ZNF622 ZNF625 ZNF627 ZNF638 ZNF639 ZNF646 ZNF655 ZNF660
ZNF662 ZNF667 ZNF691 ZNF706 ZNF707 ZNF747 ZNF764 ZNF783 ZNF788P ZNF799 ZNF821 ZNF823 ZNF84 ZRANB2 ZRANB3 ZSCAN16 ZSCAN21 ZSCAN22 ZSCAN31 ZSCAN5A ZSWIM8 ZUP1 ZWILCH ZYX

Term: uterus
An organ of the female mammal for containing and usually for nourishing the young during development previous to birth.
Identifier: BTO:0001424
Parent terms: is a internal female genital organ
Child terms with annotated genes: myometrium (10); uterine cervix (402); uterine endometrium (118)
